# CL 218872

Organism: Homo sapiens
Source: DSigDB
Evidence: Therapeutic Target Database

Inhibitor (6):
GABRA1, GABRA2, GABRA3, GABRA5, GABRB2, GABRG2
